Hyperthermus butylicus DSM 5456: curated Gene Ontology annotations
Source: UniProt-GOA
Evidence codes: IDA direct assay

sym-norspermidine synthase activity (molecular function, GO:0050314)
- speE2 (Polyamine aminopropyltransferase 2): enables, IDA PMID:19822146
- speE1 (Polyamine aminopropyltransferase 1): enables, IDA PMID:19822146

thermospermine synthase activity (molecular function, GO:0010487)
- speE2: enables, IDA PMID:19822146
- speE1: enables, IDA PMID:19822146

polyamine biosynthetic process (biological process, GO:0006596)
- speE2: involved in, IDA PMID:19822146
- speE1: involved in, IDA PMID:19822146
